Organism: Canis lupus familiaris
Source: Gene Ontology annotations
Aspect: biological process
Evidence codes: IEA electronic annotation

Genes annotated directly (1):
- FCER2 (Fc epsilon receptor II): involved in, IEA

GO term: Fc receptor-mediated immune complex endocytosis
An endocytosis process mediated by the Fc receptor for the purpose of delivery of antigen-bound immunoglobulin to an intracellular compartment where the antigen can be processed and loaded onto MHC molecules. This process selectively targets antigens for presentation by MHC class II or cross-presentation by MHC class I.
Identifier: GO:0160006
Synonyms: antigen-antibody immune complex uptake via Fc receptor; Ig-complexed antigen endocytosis via Fc receptor
Parent terms: is a receptor-mediated endocytosis
